# Right leg fat mass 23112 raw

Organism: Homo sapiens
Source: Enrichr library UK Biobank GWAS v1
Set type: genes mapped to variants associated with a trait
Resource: https://www.ukbiobank.ac.uk/tag/gwas/

Genes (480):
AADAT, ABHD17C, ABHD5, ACO1, ACVR2A, ADAMTSL3, ADCY3, ADCY5, ADCY9, ADGRB2, ADGRL2, ADGRL3, ADH1B, ADK, ADPGK, AFF3, AGAP1, AGBL2, AGBL4, AGER, AK5, AKAP6, AKT3, ALCAM, ALKAL2,
ALPK3, ANAPC10, ANAPC4, ANAPC7, ANKRD31, ANKS1B, AP3B1, AR, ARHGAP12, ARHGAP15, ARHGEF26, ARHGEF6, ARL14EP, ARPP21, ARSJ, ASCL4, ASIC2, ASXL3, ATP2B1, ATP5MF-PTCD1, ATP6V0A2, AUTS2, AXIN1, B3GAT1, BAG6,
BCL11B, BCL2, BCL7A, BDNF, BEND5, BLK, BLTP3A, BMAL1, BNC2, BPTF, BRINP3, BRSK2, BTD, BTNL2, C12orf42, C4orf33, CA8, CACNA1C, CADM1, CADM2, CADPS, CADPS2, CAMTA1, CAPZA1, CARMIL1,
CAVIN4, CCDC171, CCDC85A, CCND2, CCNE1, CDH11, CDH13, CDH20, CDH7, CDIN1, CDK6, CELF1, CELF2, CENPC, CEP120, CGGBP1, CHFR, CHRDL1, CLN3, COBLL1, COL16A1, COX6A1, CPNE4, CPS1, CRH,
CRIM1, CRTAC1, CRTC1, CSMD2, CTBP2, CXXC5, DACH2, DAXX, DCAF4, DCAF8L2, DDC, DDX20, DEFB112, DEFB124, DIAPH3, DLG4, DLK1, DMD, DMXL2, DNAJB4, DNAJC1, DNAJC27, DNAJC5, DOCK11, DPYD,
DUSP6, E2F3, EBF2, EDA2R, EFNA5, EPB41L4B, EPHA3, ERBB4, ERI1, ESRP1, ETAA1, ETS2, ETV5, EYS, FAIM2, FAM13A, FAM182B, FAM220A, FANCD2, FANCL, FBXL17, FEZF1, FHIT, FIBCD1, FLT3,
FOXO3, FPGT-TNNI3K, FRG1BP, FTO, GABPB2, GABRB3, GADD45G, GAK, GATB, GBE1, GFRA2, GGNBP2, GINS1, GIPR, GMDS, GNA12, GNAT2, GNPDA2, GOLGA2, GP2, GPR52, GPR61, GPX1, GRIA1, GRID1,
GRM4, GRP, GTF3A, GTPBP2, H2AC6, H2BC6, H4C6, HEY2, HIVEP1, HIVEP3, HLA-A, HLA-DQB1, HMGB1, HNF4G, HOMEZ, HR, HRH4, HS6ST3, HSD17B10, HSD17B12, HTR1A, HTT, HUWE1, ID4, IGF1R,
IGF2BP1, IGLON5, IL12RB1, ILRUN, IPO9, IQSEC1, ISL1, ITGAL, ITSN2, JADE2, JAKMIP3, KANSL1, KAT6B, KCNB2, KCNH2, KCNH5, KCNJ12, KCNK3, KCNMA1, KCNT2, KDM2B, KIT, KLC1, KLF14, KLF16,
KMT5A, KNTC1, KRTCAP2, L3MBTL3, LCORL, LDLRAD4, LINGO1, LINGO2, LMO3, LMOD1, LMX1B, LRFN2, LRRIQ3, LTBP3, LUZP1, LYPLAL1, LYZL4, MACROD2, MAD1L1, MAFF, MAGI2, MAML3, MAN1A1, MAP2K1, MAP2K5,
MAPK14, MAST3, MC3R, MC4R, MDGA2, MED13L, MED23, MED27, MEF2C, METTL4, MEX3A, MLLT10, MMS22L, MPPED2, MSRA, MST1R, MUCL3, MYO19, NAALAD2, NBEA, NECTIN2, NEDD1, NEGR1, NEO1, NFAT5,
NFU1, NIM1K, NLGN1, NPIPB6, NR2F1, NR4A3, NRP1, NRXN3, NSUN3, NTNG1, NUDT12, NUDT3, OLFM4, OPRM1, OPTC, OR5V1, OTOL1, PACS1, PARD3, PARD3B, PATJ, PAX2, PCCB, PCDH17, PCDH18,
PCDH8, PCDH9, PCSK1, PDE1C, PDE4B, PDILT, PDZRN4, PEPD, PHACTR1, PHC2, PHF13, PHF2, PIK3C3, PINX1, PKD1, PKHD1, PLA2G6, PMFBP1, POC5, POM121C, POU3F3, PPARD, PPARG, PPL, PPP1CB,
PRKAR2A, PRKD1, PRMT2IP, PRMT6, PRPH2, PRRC2A, PRSS50, PSD4, PSMD9, PTBP2, PTPN12, PURG, RAB26, RABEP1, RABGAP1L, RALY, RANBP17, RARB, RASA2, RBM19, RBM26, RC3H1, RCC1L, RELN, RERE,
RHOA, RIT2, RMC1, RNF5, RPS6KA5, RPTOR, RSU1, RTN4, RTN4RL1, SCAND3, SCG3, SCGN, SCN2A, SCYL1, SEC16B, SEL1L, SETBP1, SETD5, SGO1, SH2B1, SHTN1, SIK3, SKAP1, SLC16A7, SLC25A37,
SLC2A2, SLC35E2B, SLC37A1, SLC39A11, SLC39A8, SLC4A10, SLC8A1, SLCO3A1, SLIT2, SLITRK6, SMAD3, SMARCC1, SNX11, SNX19, SOS2, SOX5, SPHKAP, SRL, SRRM2, SSBP2, SSH2, ST7L, STAG1, STK24, STK33,
STX1B, STXBP6, SULT1A2, SYT14, SYT16, TAFA2, TAL1, TCF24, TCF7L2, TEAD1, TEX10, TEX29, TFAP2B, TKTL2, TMEFF2, TMEM161B, TMEM165, TMEM18, TMEM182, TMEM219, TMEM35A, TNKS, TNRC6A, TNRC6B, TOM1L1,
TOPAZ1, TPTE2, TRAF3, TRIB1, TRIM31, TRIM66, TRIP12, TRPS1, TSKU, TSNARE1, TTC12, TTC34, TTLL11, TTLL7, TUBB, UBASH3B, UBE2E3, UBE3D, UBTF, ULK4, UNC5C, UNC79, UPK3B, VIT, VPS11,
WBP1L, WBP2, WDR11, WNK1, WSCD2, WWP2, XKR6, YARS1, YEATS2, YTHDF3, ZBTB37, ZBTB38, ZBTB7A, ZC3H4, ZCCHC7, ZEB2, ZFAT, ZFHX3, ZFHX4, ZFP64, ZFYVE1, ZHX3, ZIC3, ZMIZ2, ZMYM2,
ZNF165, ZNF184, ZNF19, ZNF322, ZNF664
